autosomal recessive nonsyndromic hearing loss 70
Homo sapiens, GenCC gene-disease validity submissions

Identifier: MONDO:0013978

Genes (1):
- PNPT1 (polyribonucleotide nucleotidyltransferase 1): limited (unknown, Labcorp Genetics (formerly Invitae)) PMID:23084290 PMID:23084291; strong (autosomal dominant, PanelApp Australia) PMID:28594066 PMID:28645153
